Phenotype: increased transcription from SRE promoter
Species: Schizosaccharomyces pombe
Database: PomBase single-locus phenotype annotations
Description: A cellular process phenotype observed in the vegetative growth phase of the life cycle in which transcription from a promoter that contains one or more SRE elements occurs to a greater extent than normal.
Identifier: FYPO:0007297
Synonyms: increased transcription from SRE promoter during vegetative growth
Parent terms: is a increased transcription during vegetative growth

Genes whose perturbation gives this phenotype (1):
- hhp2 (serine/threonine protein kinase (CK1 family) Hhp2): hhp2delta (deletion, reporter gene assay) PMID:32053662
